Toxoplasmosis, Congenital
Homo sapiens, Enrichr library DisGeNET

Set type: genes associated with a disease
Resource: https://www.disgenet.org

Genes (13):
- CSF2 (colony stimulating factor 2)
- ERAP1 (endoplasmic reticulum aminopeptidase 1)
- LAMC2 (laminin subunit gamma 2)
- TBATA (thymus, brain and testes associated)
- TLR4 (toll like receptor 4)
- IRAK4 (interleukin 1 receptor associated kinase 4)
- TLR9 (toll like receptor 9)
- COL2A1 (collagen type II alpha 1 chain)
- ALOX12 (arachidonate 12-lipoxygenase, 12S type)
- CD9 (CD9 molecule)
- DHFR (dihydrofolate reductase)
- NLRP1 (NLR family pyrin domain containing 1)
- ABCA4 (ATP binding cassette subfamily A member 4)
